mRNA catabolic process
Candidozyma auris, Gene Ontology annotations

The chemical reactions and pathways resulting in the breakdown of mRNA, messenger RNA, which is responsible for carrying the coded genetic 'message', transcribed from DNA, to sites of protein assembly at the ribosomes.

Identifier: GO:0006402
Synonyms: mRNA breakdown; mRNA catabolism; mRNA degradation
Parent terms: is a RNA catabolic process; is a negative regulation of gene expression; is a mRNA metabolic process
Child terms with annotated genes: nuclear-transcribed mRNA catabolic process (19)
Aspect: biological process
Evidence codes: IEA electronic annotation

Genes annotated directly (1):
- B9J08_003870: acts upstream of or within, IEA

Further genes annotated to more specific terms (18):
B9J08_003915 B9J08_004620 B9J08_000105 B9J08_003876 B9J08_000353 B9J08_002253 B9J08_002649 B9J08_004055 B9J08_002661 B9J08_001396 B9J08_004655 B9J08_001026 B9J08_004769 B9J08_002735 B9J08_001453 CJI97_000442 B9J08_000774 CJI97_000720
